# Ayme-Gripp syndrome

Organism: Danio rerio
Source: Alliance of Genome Resources disease annotations
Evidence codes: IEA electronic annotation

A syndrome characterized by congenital cataracts, sensorineural hearing loss, intellectual disability, seizures, brachycephaly, a distinctive flat facial appearance, and reduced growth that has material basis in heterozygous mutation in MAF on chromosome 16q23.2.

Associated genes (2):
- mafa (MAF bZIP transcription factor a): implicated via orthology, IEA based on MAF (Hsa)
- mafb (MAF bZIP transcription factor b): implicated via orthology, IEA based on MAF (Hsa)

Identifier: DOID:0111688
Synonyms: AYGRP; congenital cataracts with sensorineural deafness, Down syndrome-like facial appearance, short stature, and mental retardation
Parent terms: is a autosomal dominant disease; is a sensorineural hearing loss; is a intellectual disability; is a syndrome; is a cataract; is a Facies; is a Growth Disorders
